# Goblet cell, Enteric neural crest

Organism: Mus musculus
Source: CellMarker 2.0
Tissue: Enteric neural crest
Condition: normal

Marker genes (1):
- Muc2 (mucin 2): experiment (PMID 31442438)

Cell Ontology: CL:0000160
Papers: Activation of Hedgehog Signaling Promotes Development of Mouse and Human Enteric Neural Crest Cells, Based on Single-Cell Transcriptome Analyses. Gastroenterology 2019 (PMID 31442438)
